# pm3

Organism: Caenorhabditis elegans
Source: Alliance of Genome Resources curated wild-type expression

third pharyngeal muscle cell layer

Genes expressed here (44):
- lev-11 (Levamisole resistant protein 11;Tropomyosin;Tropomyosin isoforms a/b/d/f;Tropomyosin isoforms c/e): (Nematoda Life Stage, in situ reporter) PMID:11676537
- pnc-1 (nicotinamidase): (Nematoda Life Stage, in situ reporter) PMID:24753121
- let-60 (Ras protein let-60): (Nematoda Life Stage, in situ reporter) PMID:9533963
- nhr-1 (Nuclear hormone receptor family member nhr-1;Nuclear receptor domain-containing protein): (Nematoda Life Stage, in situ reporter) PMID:38356318
- pezo-1 (Piezo-type mechanosensitive ion channel component 1): (Nematoda Life Stage, in situ reporter) PMID:35100363
- chs-2 (Chitin synthase chs-2;chitin synthase): (Nematoda Life Stage, in situ reporter) PMID:11589574
- egl-19 (Voltage-dependent L-type calcium channel subunit alpha): (Nematoda Life Stage, in situ reporter) PMID:9321386
- sup-37 (C2H2-type domain-containing protein): (Nematoda Life Stage, in situ reporter) PMID:22542967
- cbs-1 (Cystathionine beta-synthase cbs-1): (Nematoda Life Stage, in situ reporter) PMID:22240119
- dyn-1 (Dynamin): (Nematoda Life Stage, in situ reporter) PMID:9294229
- inx-10 (Innexin;Innexin-10): (Nematoda Life Stage, in situ reporter) PMID:19621339
- pud-3 (Up-regulated in Daf-2 domain-containing protein): (Nematoda Life Stage, in situ reporter) PMID:23799143
- myrf-1 (Myelin regulatory factor homolog 1, N-terminal): (Nematoda Life Stage, in situ reporter) PMID:21989027
- ilys-2 (Invertebrate-type lysozyme 2): (Nematoda Life Stage, in situ reporter) PMID:27525822
- eat-5 (Innexin eat-5): (Nematoda Life Stage, in situ reporter) PMID:19621339
- rga-3 (Rho-GAP domain-containing protein): (Nematoda Life Stage, in situ reporter) PMID:11997343
- anmt-2 (Nicotinamide N-methyltransferase): (Nematoda Life Stage, in situ reporter) PMID:11997343
- gly-11 (Putative polypeptide N-acetylgalactosaminyltransferase 11): (Nematoda Life Stage, in situ reporter) PMID:24098140
- inx-9 (Innexin): (Nematoda Life Stage, in situ reporter) PMID:19621339
- inx-2 (Innexin-2): (Nematoda Life Stage, in situ reporter) PMID:19621339
- nas-15 (Zinc metalloproteinase nas-15): (Nematoda Life Stage, in situ reporter) PMID:20109220
- inx-6 (Innexin-6): (Nematoda Life Stage, in situ reporter) PMID:19621339
- sulp-3 (Sulfate permease family protein 3): (Nematoda Life Stage, in situ reporter) PMID:15814591
- inx-7 (Innexin;Innexin-7): (Nematoda Life Stage, in situ reporter) PMID:19621339
- myo-2 (Myosin-2): (Nematoda Life Stage, in situ reporter) PMID:7925019
- ace-4 (Carboxylic ester hydrolase): (Nematoda Life Stage, in situ reporter) PMID:16806153
- ace-3 (Carboxylic ester hydrolase): (Nematoda Life Stage, in situ reporter) PMID:16806153; (Nematoda Life Stage, in situ reporter) PMID:12911746
- aff-1 (Cell fusion protein aff-1): (Nematoda Life Stage, in situ reporter) PMID:17488621
- ceh-22 (Homeobox domain-containing protein;Homeobox protein ceh-22): (Nematoda Life Stage, immunohistochemistry) PMID:7925019; (Nematoda Life Stage, in situ reporter) PMID:11783006; 1 more
- gpa-16 (Guanine nucleotide-binding protein alpha-16 subunit): (Nematoda Life Stage, in situ reporter) PMID:34212858
- tbx-2 (T-box protein 2): (Nematoda Life Stage, in situ reporter) PMID:17005176; (Nematoda Life Stage, in situ reporter) PMID:16701625
- lam-3 (Laminin subunit alpha lam-3): (Nematoda Life Stage, in situ reporter) PMID:12783803
- F54C9.7 (uncharacterized protein): (Nematoda Life Stage, in situ reporter) PMID:11997343
- C32F10.8 (alanine transaminase): (Nematoda Life Stage, in situ reporter) PMID:34212858
- F01F1.2 (COX assembly mitochondrial protein): (Nematoda Life Stage, in situ reporter) PMID:11997343
- sap-49 (Splicing factor 3B subunit 4): (Nematoda Life Stage, in situ reporter) PMID:9875223
- inx-11 (Innexin;Innexin-11): (Nematoda Life Stage, in situ reporter) PMID:19621339
- nas-3 (Zinc metalloproteinase nas-3): (Nematoda Life Stage, in situ reporter) PMID:20109220
- eat-20 (Abnormal pharyngeal pumping eat-20): (Nematoda Life Stage, in situ reporter) PMID:10655217
- inx-3 (Innexin-3): (Nematoda Life Stage, in situ reporter) PMID:19621339
- daf-12 (Nuclear hormone receptor HR3;Nuclear hormone receptor family member daf-12): (Nematoda Life Stage, in situ reporter) PMID:11072073
- hmgr-1 (3-hydroxy-3-methylglutaryl coenzyme A reductase): (Nematoda Life Stage, in situ reporter) PMID:24918786
- ilys-1 (lysozyme): (Nematoda Life Stage, in situ reporter) PMID:27525822
- inx-8 (Innexin-8): (Nematoda Life Stage, in situ reporter) PMID:19621339

Identifier: WBbt:0003740
Parent terms: is a pharyngeal muscle cell; is a syncytium; part of procorpus
